Organism: Caenorhabditis elegans
Source: WormEnrichr library Coexpression Predicted GO Biological Process 2018
Set type: genes predicted for the term from their co-expression with genes already linked to it

Genes (200):
tmed-4 rab-6.1 dvc-1 cyb-2.1 ntp-1 dhhc-6 zer-1 bath-43 sqv-7 adm-4 pbs-4 dsbn-1 zyg-11 fem-3 rpn-7 nra-2 cgt-3 ccnk-1 cpna-3 cope-1 C04G6.4 air-1 cni-1 rpoa-12 cap-1
mrps-18A atg-13 hadb-1 pyk-1 unc-61 sod-2 cutc-1 let-92 vps-26 pos-1 C34C12.8 imp-3 dhhc-3 arl-8 ubc-9 ccz-1 daf-19 dad-1 nmrk-1 his-74 vps-29 prx-14 gld-3 zif-1 B0205.4
tut-2 moc-1 gly-20 dpm-1 ZK792.7 ztf-3 vps-25 pal-1 sec-61.G pgph-2 inx-14 cdc-25.1 pdi-3 erl-1 bus-18 cdc-42 pbs-7 mek-1 ndk-1 zipt-1 bus-17 cks-1 syp-2 mom-2 rpt-3
memb-1 dif-1 T09F5.1 ran-4 nos-2 rpn-6.1 ran-3 spsb-2 edc-3 Y38C1AB.1 mex-5 copd-1 C47E12.2 fsn-1 orai-1 lgc-27 srdf-3 dhfr-1 wrt-1 cfap-20 mel-26 prel-1 hut-1 swt-4 C24F3.2
rml-1 pfn-1 cogc-6 cysl-1 bath-41 fecl-1 exos-3 mlc-5 der-2 nfyc-1 sqv-3 T03F1.12 gen-1 F11A10.6 meg-1 pbs-2 zipt-11 vps-22 pcm-1 app-1 F25B4.7 nhr-69 nxt-1 tbp-1 C55B6.1
phb-2 sgt-1 hyl-1 arx-2 puf-6 acl-9 npp-22 F40F8.1 pfd-3 rpt-1 sao-1 lpd-8 rnf-5 glf-1 mex-6 pst-2 mbk-2 taf-13 gst-44 taf-11.3 unc-69 nmgp-1 fath-1 chn-1 C04B4.2
pir-1 pak-2 F30F8.9 pas-2 cic-1 rpt-5 mutd-1 C34D4.4 hxk-1 imp-2 oma-1 blos-4 tin-44 cup-15 mxl-1 C11D2.4 aos-1 paqr-1 tbc-3 cyb-2.2 oma-2 natb-1 bus-22 trpp-6 sgn-1
sar-1 pfut-1 clhm-1 prx-6 nepr-1 pgap-2 ggtb-1 cki-2 F13H10.3 trpp-3 nstp-10 hrdl-1 pen-2 Y55F3AM.9 cogc-5 spcs-1 skr-1 cdf-2 pzf-1 spn-4 Y57G11C.33 swd-2.2 raga-1 mif-3 szy-4

Set: nucleotide-sugar biosynthetic process (GO:0009226)
